# negative regulation of ubiquitin-dependent protein catabolic process

Organism: Homo sapiens
Source: Gene Ontology annotations
Aspect: biological process
Evidence codes: IBA biological aspect of ancestor; IDA direct assay; IEA electronic annotation; IMP mutant phenotype

Any process that stops, prevents, or reduces the frequency, rate or extent of ubiquitin-dependent protein catabolic process.

Genes annotated directly (21):
- PDCL3 (phosducin like 3): acts upstream of or within, IMP PMID:23792958
- USP14 (ubiquitin specific peptidase 14): involved in, IMP (part of negative regulation of ERAD pathway) PMID:19135427
- RPL11 (ribosomal protein L11): involved in, IMP PMID:18560357
- KAT2A (lysine acetyltransferase 2A): involved in, IEA
- HIPK2 (homeodomain interacting protein kinase 2): involved in, IMP PMID:21628596
- SGTA (small glutamine rich tetratricopeptide repeat co-chaperone alpha): involved in, IDA PMID:23129660
- USP5 (ubiquitin specific peptidase 5): involved in, IDA (has input UBL4A) PMID:24424410; IDA PMID:39032648
- PML (PML nuclear body scaffold): involved in, IMP PMID:15195100
- KAT2B (lysine acetyltransferase 2B): involved in, IDA PMID:15273251; IEA
- QRICH2 (glutamine rich 2): involved in, IMP PMID:30683861
- TAF1 (TATA-box binding protein associated factor 1): involved in, IMP (has input MDM2) PMID:17237821
- RPL23 (ribosomal protein L23): involved in, IDA PMID:15314173
- WDR20 (WD repeat domain 20): involved in, IBA
- DMWD (DM1 locus, WD repeat containing): involved in, IBA
- PSEN1 (presenilin 1): involved in, IEA
- CDKN2A (cyclin dependent kinase inhibitor 2A): involved in, IDA PMID:16173922; IDA PMID:18560357
- RPL5 (ribosomal protein L5): involved in, IDA PMID:18560357
- RPS7 (ribosomal protein S7): involved in, IDA PMID:17310983
- PRMT6 (protein arginine methyltransferase 6): involved in, IEA
- TRIM39 (tripartite motif containing 39): involved in, IDA (has input MOAP1) PMID:19100260
- HFE (homeostatic iron regulator): involved in, IDA (has input BMPR1A) PMID:24904118

Further genes annotated to more specific terms (36):
ARHGAP5-AS1 BAG5 BAG6 CAMLG CBX4 CCAR2 CSNK2A1 CSNK2A2 CSNK2B DDRGK1 EIF3H FBXO32 FHIT GIPC1 HSP90AB1 KLHL40 MAP1A N4BP1 NOP53 OGT PANO1 PARK7 PHF20L1 RYBP STK33
STYX TAF9 TLK2 TTC36 UBXN1 UCHL5 USP26 USP38 USP7 USP9X WAC

Identifier: GO:2000059
Parent terms: is a negative regulation of protein catabolic process; is a regulation of ubiquitin-dependent protein catabolic process
Regulates: negatively regulates ubiquitin-dependent protein catabolic process
Child terms with annotated genes: negative regulation of proteasomal ubiquitin-dependent protein catabolic process (41)
